Organism: Caenorhabditis elegans
Source: WormEnrichr library RNAi Phenotypes WormBase 2018
Set type: genes associated with a phenotype

Genes (13):
acy-3, nhr-25, nhr-23, egl-18, ucp-4, lin-29, daf-12, rpn-10, ufd-2, tlf-1, gld-1, akt-1, apl-1

Gene set: gene expression level high WBPhenotype:0000135
